Relations of Homo sapiens EID1 in MSigDB transcription factor motif sets, through Pathway Commons

EID1 has its expression controlled by AHR; NRF1; SPI1.